Organism: Mus musculus
Source: miEAA, TransmiR Transcription factors precursor

microRNAs (16):
mmu-mir-101c, mmu-mir-144, mmu-mir-1843a, mmu-mir-3069, mmu-mir-3620, mmu-mir-451a, mmu-mir-486a, mmu-mir-5615-1, mmu-mir-6236, mmu-mir-6913, mmu-mir-6919, mmu-mir-6957, mmu-mir-6965, mmu-mir-7037, mmu-mir-7687, mmu-mir-8116

microRNA set: Ldb1
